Organism: Homo sapiens
Source: Harmonizome dataset HMDB Metabolites of Enzymes
Set type: metabolite
Association: protein-metabolite associations by manual literature curation
Measurement: association by literature curation

Genes (34):
- APOA1 (apolipoprotein A1)
- APOA4 (apolipoprotein A4)
- APOA5 (apolipoprotein A5)
- APOB (apolipoprotein B)
- APOC3 (apolipoprotein C3)
- APOE (apolipoprotein E)
- CD36 (CD36 molecule (CD36 blood group))
- CEL (carboxyl ester lipase)
- CES1 (carboxylesterase 1)
- CETP (cholesteryl ester transfer protein)
- CPT1A (carnitine palmitoyltransferase 1A)
- CPT1B (carnitine palmitoyltransferase 1B)
- CPT2 (carnitine palmitoyltransferase 2)
- DGAT1 (diacylglycerol O-acyltransferase 1)
- DGAT2 (diacylglycerol O-acyltransferase 2)
- LIPA (lipase A, lysosomal acid type)
- LIPC (lipase C, hepatic type)
- LIPE (lipase E, hormone sensitive type)
- LIPF (lipase F, gastric type)
- LIPG (lipase G, endothelial type)
- LPL (lipoprotein lipase)
- MGLL (monoglyceride lipase)
- MOGAT1 (monoacylglycerol O-acyltransferase 1)
- MOGAT2 (monoacylglycerol O-acyltransferase 2)
- MOGAT3 (monoacylglycerol O-acyltransferase 3)
- MTTP (microsomal triglyceride transfer protein)
- P4HB (prolyl 4-hydroxylase subunit beta)
- PLB1 (phospholipase B1)
- PNLIP (pancreatic lipase)
- PNLIPRP1 (pancreatic lipase related protein 1)
- PNLIPRP2 (pancreatic lipase related protein 2 (gene/pseudogene))
- PNPLA3 (patatin like domain 3, 1-acylglycerol-3-phosphate O-acyltransferase)
- PNPLA4 (patatin like domain 4, phospholipase and triacylglycerol lipase)
- SLC27A1 (solute carrier family 27 member 1)

Gene list: TG(14:0/24:1(15Z)/18:4(6Z,9Z,12Z,15Z))
Link: http://www.hmdb.ca/metabolites/HMDB42505
